Therapeutic Target Database, literature-reported target

Drugs by highest clinical status
Investigative: WZ4003 (inhibitor); PMID22564207C25b (inhibitor)

Function: Phosphorylates ATM, CASP6, LATS1, PPP1R12A and p53/TP53. Acts as a regulator of cellular senescence and cellular ploidy by mediating phosphorylation of 'Ser-464' of LATS1, thereby controlling its stability. Controls cell adhesion by regulating activity of the myosin protein phosphatase 1 (PP1) complex. Acts by mediating phosphorylation of PPP1R12A subunit of myosin PP1: phosphorylated PPP1R12A then interacts with 14-3-3, leading to reduced dephosphorylation of myosin MLC2 by myosin PP1. May be involved in DNA damage response: phosphorylates p53/TP53 at 'Ser-15' and 'Ser-392' and is recruited to the CDKN1A/WAF1 promoter to participate to transcription activation by p53/TP53. May also act as a tumor malignancy-associated factor by promoting tumor invasion and metastasis under regulation and phosphorylation by AKT1. Suppresses Fas-induced apoptosis by mediating phosphorylation of CASP6, thereby suppressing the activation of the caspase and the subsequent cleavage of CFLAR. Regulates UV radiation-induced DNA damage response mediated by CDKN1A. In association with STK11, phosphorylates CDKN1A in response to UV radiation and contributes to its degradation which is necessary for optimal DNA repair. Serine/threonine-protein kinase involved in various processes such as cell adhesion, regulation of cell ploidy and senescence, cell proliferation and tumor progression.
EC number: EC 2.7.11.1
Class: Kinase
Synonyms: OMPHK1; NUAK family SNF1-like kinase 1; KIAA0537; ARK5; AMPK-related protein kinase 5
Gene: NUAK1
Target: Omphalocele kinase 1 (NUAK1)
